# KLF12 (KLF transcription factor 12) (part 1 of 3)

Organism: Homo sapiens
Source: UniBind robust binding sites
Method: ChIP-seq peaks with a well-placed motif match, within 1000 bases of a transcription start site; from most of the collection's experiments

Genes with a site, most supported first (9302):
LINC01409 ENSG00000291215 ENSG00000225880 LINC01128 ENSG00000230021 FAM41C SAMD11 KLHL17 ISG15 HES4 AGRN LOC100288175 C1orf159 LINC01342 SDF4 B3GALT6 UBE2J2 ACAP3 PUSL1 INTS11 CPTP CCNL2 MRPL20-AS1 VWA1 ATAD3B
MIB2 AL691432.2 SLC35E2B NADK GNB1 GNB1-DT TMEM52 PRKCZ PRKCZ-DT AL590822.1 MORN1 RER1 PEX10 PANK4 PRXL2B ARHGEF16 MEGF6 TPRG1L AL513320.1 GFOD3P LRRC47 CEP104 DFFB C1orf174 LINC01134
KCNAB2 NPHP4 RPL22 RNF207 ENSG00000226944 GPR153 ACOT7 AL031848.2 PHF13 KLHL21 THAP3 DNAJC11 CAMTA1 VAMP3 PER3 RERE ENO1 ENO1-AS1 GPR157 H6PD SPSB1 SLC25A33 TMEM201 PIK3CD-AS2 CTNNBIP1
LZIC NMNAT1 AL357140.2 UBE4B KIF1B PGD CENPS CENPS-CORT AL139424.1 PEX14 EXOSC10 ENSG00000230337 UBIAD1 DISP3 FBXO2 FBXO44 MAD2L2 AGTRAP CLCN6 MTHFR PLOD1 MFN2 AL096840.2 MIIP DHRS3
AC254633.1 ENSG00000288927 TMEM51 TMEM51-AS1 FHAD1 EFHD2 LOC124903852 CASP9 DNAJC16 DDI2 ZBTB17 ENSG00000291077 CPLANE2 FBXO42 SZRD1 NECAP2 CROCCP3 LINC01783 RNU1-6P NBPF1 BX284668.6 ENSG00000290122 ATP13A2 ENSG00000288636 SDHB
ALDH4A1 IFFO2 SLC66A1 AKR7A2 CAPZB ENSG00000158747 HTR6 TMCO4 PINK1 MIR6084 DDOST KIF17 HP1BP3 EIF4G3 AL031005.2 ECE1 RAP1GAP USP48 LINC00339 LINC01635 ENSG00000289694 CDC42 ENSG00000285752 KDM1A TEX46
LUZP1 HNRNPR ASAP3 ID3 ELOA LYPLA2 GALE HMGCL PNRC2 STPG1 RCAN3 SRRM1 CLIC4 RUNX3 ENSG00000284657 RSRP1 AL031432.3 RHCE MACO1 MAN1C1 MTFR1L AL020996.1 AUNIP AL033528.2 STMN1
MIR3917 PAFAH2 PDIK1L ZNF593 C1orf232 CNKSR1 SH3BGRL3 DHDDS HMGN2 RPS6KA1 ENSG00000289452 ARID1A ENSG00000290006 PIGV GPN2 KDF1 TENT5B SLC9A1 WDTC1 ENSG00000224311 TMEM222 MAP3K6 CD164L2 WASF2 AHDC1
IFI6 FAM76A AL020997.5 STX12 AL020997.2 RPA2 XKR8 AL512288.1 EYA3 PHACTR4 TRNAU1AP SNHG12 SNORA16A YTHDF2 EPB41 TMEM200B SRSF4 MECR MATN1-AS1 NKAIN1 SNRNP40 ZCCHC17 PEF1 ENSG00000235790 AC114488.3
AL354919.2 PTP4A2 LOC128031832 KHDRBS1 TMEM39B AL445248.1 TXLNA HDAC1 MARCKSL1 AL109945.1 BSDC1 ENSG00000254553 ZBTB8B ZBTB8A RBBP4 TSLIG1 SYNC NHSL3 S100PBP YARS1 FNDC5 RNF19B AZIN2 TRIM62 PHC2
ENSG00000233246 ZSCAN20 SMIM12 ZMYM6 ZMYM1 ENSG00000271741 SFPQ NCDN KIAA0319L CLSPN AGO4 AGO3 AL139286.2 ADPRS TRAPPC3 MAP7D1 THRAP3 MNMIP1 EVA1B STK40 ZC3H12A LITATS1 MEAF6 SNIP1 GNL2
AL513220.1 RSPO1 CDCA8 YRDC C1orf122 MTF1 POU3F1 MIR3659HG RRAGC RRAGC-DT MYCBP AKIRIN1 BMP8A PABPC4 HEYL BMP8B LOC101929536 MYCL MFSD2A CAP1 PPT1 RLF ZMPSTE24 ENSG00000259943 SMAP2
ZFP69B ZFP69B-DT RIMS3 KCNQ4 CITED4 CTPS1 SCMH1 SCMH1-DT AC093151.8 ENSG00000204060 HIVEP3 ENSG00000287587 RIMKLA ZMYND12 PPCS YBX1 ENSG00000285728 P3H1 C1orf50 ENSG00000283580 ERMAP SVBP ENSG00000288955 SLC2A1 SLC2A1-DT
EBNA1BP2 CFAP57 MIR6733 AL139289.3 CDC20 CDC20-DT ELOVL1 ENSG00000288772 ST3GAL3 ENSG00000236200 ARTN IPO13 ENSG00000288573 CCDC24 SLC6A9 LOC107984948 ERI3 TMEM53 ARMH1 KIF2C RPS8 SNORD46 AL592166.1 SNORD55 PLK3
PTCH2 ENSG00000226499 UROD HECTD3 LINC01144 TOE1 MUTYH TESK2 ENSG00000288208 PRDX1 AKR1A1 NASP ENSG00000289407 GPBP1L1 KLHL27 MAST2 PIK3R3 POMGNT1 LURAP1 RAD54L FAAH MOB3C ATPAF1 EFCAB14 FOXD2
TRABD2B SPATA6 CDKN2C FAF1 ENSG00000290102 RNF11 EPS15 EPS15-AS1 OSBPL9 NRDC RAB3B CC2D1B ORC1 PRPF38A COA7 ZYG11B ZYG11A CPT2 CZIB CZIB-DT GLIS1 IFT25 LRRC42 TCEANC2 TMEM59
MIR4781 MRPL37 CYB5R5 TTC4 PARS2 DHCR24 ENSG00000233203 AC096536.2 USP24 PRKAA2 DAB1 OMA1 AL035411.3 MYSM1 LINC02777 HOOK1 C1orf87 TM2D1 PATJ ENSG00000271200 USP1 DOCK7 DOCK7-DT ATG4C LINC00466
FOXD3 FOXD3-AS1 ALG6 RAVER2 AK4 DNAJC6 ENSG00000290094 LEPR LEPROT DNAI4 MIER1 ENSG00000289394 SLC35D1 GNG12 LRRC40 SRSF11 AL353771.1 CTH ZRANB2 ZRANB2-DT LRRIQ3 FPGT FPGT-TNNI3K CRYZ TYW3
ACADM ENSG00000230863 ZZZ3 USP33 MIGA1 RNA5SP21 FUBP1 TTLL7 PRKACB ENSG00000271576 SPATA1 GNG5 SSX2IP LPAR3 MCOLN2 MCOLN3 SYDE2 C1orf52 BCL10 ENSG00000223653 ZNHIT6 ODF2L SH3GLB1 CLCA4-AS1 LMO4
PKN2 PKN2-AS1 KYAT3 RBMXL1 LRRC8B AL596214.1 LRRC8C LRRC8C-DT ENSG00000271949 LRRC8D ENSG00000272931 ENSG00000225446 LINC02609 ZNF644 HFM1 CDC7 TGFBR3 BTBD8 RPL5 MTF2 TMED5 CCDC18 DR1 ENSG00000223745 FNBP1L
BCAR3 MIR760 AL049796.1 GCLM ARHGAP29-AS1 ABCD3 AC118469.2 F3 ENSG00000288736 SLC44A3 SLC44A3-AS1 CNN3 ENSG00000235501 RWDD3 RWDD3-DT PTBP2 DPYD SNX7 ENSG00000280040 AGL SLC71A1 ENSG00000288826 RTCA ENSG00000224616 CDC14A
EXTL2 SLC30A7 DPH5 DPH5-DT RNPC3 RNPC3-DT SLC25A24 AL359258.2 ENSG00000280186 EEIG2 STXBP3 GPSM2 CLCC1 WDR47 SARS1 SORT1 PSMA5 CYB561D1 GNAI3 ENSG00000290117 AMPD2 GNAT2 SLC6A17 KCNC4 KCNC4-DT
RBM15 RBM15-AS1 LAMTOR5 LAMTOR5-AS1 KCNA2 KCNA3 LRIF1 AL360270.3 INKA2 INKA2-AS1 DDX20 LOC101928718 KCND3 LINC01750 CTTNBP2NL ST7L CAPZA1 MOV10 RHOC PPM1J ENSG00000261595 SLC16A1 ENSG00000226419 LRIG2 LRIG2-DT
MAGI3 RSBN1 AL137856.1 DCLRE1B AP4B1 DENND2C NRAS SIKE1 VANGL1 SLC22A15 ATP1A1 CD58 IGSF3 TTF2 CD101-AS1 TRIM45 MAN1A2 TENT5C TENT5C-DT SPAG17 LOC105378930 WARS2 WARS2-AS1 AC244453.2 EMBP1
AL592494.2 RNVU1-23 ENSG00000290735 GPHRA NBPF25P POLR3C RNF115 NUDT17 PIAS3 ANKRD35 PEX11B GNRHR2 PRKAB2 ENSG00000180867 AC242426.2 CHD1L ACP6 GPHRB NBPF11 RNVU1-21 MIR5087 RNVU1-3 ENSG00000206828 LINC00869 LOC124904411
H2AC20 H2BC21 SF3B4 OTUD7B VPS45 ENSG00000285184 PLEKHO1 ANP32E APH1A C1orf54 TARS2 ADAMTSL4 ENSG00000203804 ENSG00000289457 MCL1 LOC107985203 ARNT SETDB1 PRUNE1 MINDY1 SEMA6C ENSG00000289288 VPS72 ZNF687 ZNF687-AS1
CGN TUFT1 AL365436.2 TDRKH TDRKH-AS1 THEM4 S100A10 AL450992.1 S100A11 CHTOP ENSG00000271853 AL162258.2 SNAPIN INTS3 SLC27A3 CRTC2 TPM3 HAX1 ATP8B2 UBE2Q1 PMVK AL451085.1 PYGO2 ENSG00000271380 SHC1
ENSG00000289103 ZBTB7B ADAM15 EFNA4 EFNA4-EFNA3 EFNA3 SLC50A1 MUC1 THBS3-AS1 MIR92B THBS3 MTX1 GBA1 HCN3 RUSC1 RUSC1-AS1 MSTO1 AL353807.2 ENSG00000203761 GON4L SYT11 RIT1 ARHGEF2 ARHGEF2-AS2 LAMTOR2
UBQLN4 PMF1 PMF1-BGLAP MIR9-1HG MEF2D MRPL24 HDGF ARHGEF11 ETV3 TAGLN2 PEA15 COPA NCSTN TSTD1 ENSG00000270149 PFDN2 NIT1 DEDD USP21 AL590714.1 PPOX ENSG00000290115 B4GALT3 TOMM40L ENSG00000289141
NOS1AP UAP1 ENSG00000259788 NUF2 RGS5 LOC127814295 AL356441.1 MGST3 UCK2 TMCO1 POGK TADA1 MPZL1 MPC2 DCAF6 GPR161 TIPRL SFT2D2 ATP1B1 BLZF1 NME7 SLC19A2 Z99572.1 KIFAP3 VAMP4
METTL13 SUCO PRDX6 PRDX6-AS1 KLHL20 ZBTB37 GAS5 RC3H1 RC3H1-DT RABGAP1L RABGAP1L-DT CACYBP LOC105371622 MRPS14 Y_RNA KIAA0040 COP1 ENSG00000236021 RASAL2 RASAL2-AS1 C1orf220 RALGPS2 FAM20B SOAT1 QSOX1
LHX4 ENSG00000230124 XPR1 STX6 RGS16 DHX9 ENSG00000287808 LAMC1 SMG7 SMG7-AS1 RGL1 ARPC5 C1orf21 C1orf21-DT RNF2 SWT1 TRMT1L TPR ODR4 RO60 UCHL5 GLRX2 CDC73 DENND1B C1orf53
NEK7 ZNF281 KIF14 DDX59 DDX59-AS1 TMEM9 PHLDA3 IPO9 IPO9-AS1 TIMM17A RNPEP ARL8A PPP1R12B SYT2 KDM5B RABIF KLHL12 ADIPOR1 CYB5R1 PPFIA4 ADORA1 ENSG00000234775 ZC3H11A ZBED6 SNRPE
ETNK2 MDM4 LRRN2 DSTYK TMCC2 ELK4 SLC45A3 NUCKS1 RAB29 AC119673.1 RUMY1 SRGAP2 EIF2D DYRK3 DYRK3-AS1 MAPKAPK2 PFKFB2 YOD1 CD55 CD46 ENSG00000203709 IRF6 ENSG00000289700 SYT14 SERTAD4
ENSG00000203706 HHAT RCOR3 SLC30A1 NEK2 NEK2-DT LPGAT1 LPGAT1-AS1 DTL INTS7 PPP2R5A LINC02608 NENF LOC105372906 AC092803.1 AC092803.4 ATF3 BATF3 NSL1 TATDN3 FLVCR1 FLVCR1-DT SMYD2 KCTD3 RRP15
LYPLAL1 LYPLAL1-DT SLC30A10 EPRS1 IARS2 MARK1 C1orf115 MTARC2 HLX HLX-AS1 ENSG00000289142 DUSP10 MIA3 BROX AIDA TLR5 LOC124904522 CAPN2 TP53BP2 ENSG00000288999 SEPTIN7P13 ENSG00000291068 DEGS1 NVL CNIH4
CNIH3 CNIH3-AS2 DNAH14 LBR ENAH ENSG00000289602 SRP9 EPHX1 AL591895.1 TMEM63A PYCR2 ENSG00000255835 SDE2 ENSG00000289341 H3-3A ENSG00000272562 LINC01703 ACBD3 LIN9 PARP1 LOC124904530 PSEN2 ENSG00000288674 COQ8A CDC42BPA
ZNF678 LOC105373289 WNT9A ARF1 C1orf35 MRPL55 GUK1 IBA57 OBSCN-AS1 RNF187 ENSG00000279306 RNA5SP18 RHOU CCSAP NUP133 ENSG00000223635 ABCB10 URB2 TAF5L GALNT2 C1orf198 ENSG00000223393 TTC13 ARV1 FAM89A
TRIM67 GNPAT FSAF1 SIPA1L2 NTPCR PCNX2 ENSG00000251508 MAP3K21 SLC35F3 COA6 COA6-AS1 TARBP1 ENSG00000289057 RBM34 ENSG00000289114 ARID4B GGPS1 TBCE LOC124904559 B3GALNT2 GNG4 LYST ENSG00000229291 NID1 ERO1B
EDARADD LGALS8 LGALS8-AS1 ACTN2 MTR AL359764.2 OPN3 CHML AL133390.1 EXO1 ENSG00000288723 MAP1LC3C SDCCAG8 CEP170 AKT3 ADSS2 CATSPERE DESI2 COX20 BX323046.2 HNRNPU BX323046.1 DRC8 ENSG00000272195 AHCTF1
ZNF692 ZNF692-DT DIP2C LARP4B LARP4B-DT WDR37 IDI1 PFKP PITRM1 NET1 TASOR2 GDI2 AL596094.1 FBH1 ANKRD16 PFKFB3 PFKFB3-AS1 KIN ATP5F1C TAF3 CELF2 USP6NL USP6NL-AS1 ECHDC3 UPF2
DHTKD1 SEC61A2 CCDC3 OPTN ENSG00000289266 MCM10 PHYH SEPHS1 ENSG00000289585 FAM107B MEIG1 ACBD7 NMT2 MINDY3 PTER RSU1 LOC105376435 TRDMT1 HACD1 ARL5B MLLT10 SKIDA1 AL358780.1 DNAJC1 AL158211.3
PIP4K2A OTUD1 AL512603.2 ARHGAP21 ENKUR THNSL1 GPR158 MYO3A LOC101929073 PDSS1 SELENOOLP ENSG00000279212 ABI1 MASTL YME1L1 MPP7 ENSG00000282996 WAC ENSG00000254635 RNU6-1067P BAMBI SVIL MAP3K8 ENSG00000289874 ZNF438
LOC124906892 ENSG00000289412 KIF5B EPC1 ENSG00000233825 ITGB1 ITGB1-DT CCNY ENSG00000271335 FZD8 ZNF25 ZNF25-DT ZNF33A ZNF33B LOC105378268 ENSG00000259869 RET CSGALNACT2 CSGALNACT2-DT RASGEF1A HNRNPF ENSG00000230555 ZNF487 ZNF239 ZNF485
CAP1P2 RASSF4 TMEM72-AS1 AL353801.3 MARCHF8 NCOA4 ZNF488 MAPK8 ARHGAP22 VSTM4 OGDHL WASHC2A WASHC2EP SGMS1 ENSG00000226200 IPMK CISD1 UBE2D1 CCDC6 RHOBTB1 LOC107984236 LINC00845 AL451049.1 RTKN2 ZNF365
ENSG00000285837 LOC283045 NRBF2 JMJD1C JMJD1C-AS1 AC022387.2 CTNNA3 SIRT1 HERC4 HNRNPH3 PBLD RUFY2 SLC25A16 TET1 VPS26A HK1 TACR2 TSPAN15 FAM241B AIFM2 SAR1A PPA1 LRRC20 EIF4EBP2 PALD1
SGPL1 ENSG00000289738 UNC5B PSAP ASCC1 ANAPC16 DDIT4 DDIT4-AS1 DNAJB12 MICU1 P4HA1 ECD FAM149B1 DNAJC9 DNAJC9-AS1 ENSG00000288559 ANXA7 PPP3CB PPP3CB-AS1 POFUT4 ENSG00000279689 NDST2 ENSG00000272916 VCL ADK
AP3M1 KAT6B SAMD8 VDAC2 ENSG00000272692 AC010997.5 DLG5 ENSG00000233871 PPIF ZCCHC24 AL512662.2 TMEM254 ENSG00000230091 ANXA11 PRXL2A TSPAN14 CCSER2 AL844892.2 BMPR1A AC067750.1 ENSG00000271880 ENSG00000272734 AL136982.7 SHLD2 GLUD1
NUTM2A-AS1 LINC00863 AL138767.1 PAPSS2 ATAD1 CFL1P1 PTEN STAMBPL1 FAS ACTA2 KIF20B AL157400.3 PCGF5 PPP1R3C TNKS2 TNKS2-DT KIF11 CEP55 FRA10AC1 PLCE1 PDLIM1 SORBS1 CCNJ ENTPD1-AS1 ZNF518A
AC021037.1 LCOR FRAT2 ENSG00000225850 MMS19 UBTD1 AVPI1 SFRP5 PYROXD2 HPS1 HPS1-AS1 ENSG00000289758 SLC25A28 ENSG00000260475 ENTPD7 AL133353.1 COX15 CUTC ENSG00000285932 DNMBP ERLIN1 CHUK ENSG00000227492 BLOC1S2 PAX2
SLF2 AL138762.1 LZTS2 SFXN3 PDZD7 KAZALD1 KAZALD1-DT FBXW4 AC010789.2 NPM3 OGA KCNIP2-AS1 KCNIP2 ARMH3 HPS6 LDB1 NOLC1 PITX3 NFKB2 PSD FBXL15 CUEDC2 SLC68A1 SUFU ARL3
SFXN2 ENSG00000166272 NT5C2 INA STN1 SLK ENSG00000289744 LOC102724351 SFR1 CFAP58 CFAP58-DT ADD3 ADD3-AS1 MXI1 DUSP5 SMC3 RBM20 PDCD4 ENSG00000203497 SHOC2 BBIP1 ADRA2A CASP7 NHLRC2 DCLRE1A
CCDC186 MIR2110 ABLIM1 LOC101927692 ATRNL1 HSPA12A SHTN1 AC023283.1 MIR3663HG MIR3663 EMX2 RAB11FIP2 CASC2 CACUL1 NANOS1 LINC03036 PRDX3 GRK5 ENSG00000228485 RGS10 BAG3 INPP5F MCMBP PLPP4 WDR11
WDR11-DT NSMCE4A TACC2 PLEKHA1 C10orf88 PSTK IKZF5 ACADSB CHST15 OAT CTBP2 MKI67 MGMT C10orf143 GLRX3 BNIP3 DPYSL4 ENSG00000235010 STK32C LRRC27 INPP5A TUBGCP2 ZNF511 ZNF511-PRAP1 ECHS1
CYP2E1 BET1L RIC8A MIR6743 SIRT3 PSMD13 PGGHG ANO9 RNH1 HRAS MIR210 MIR210HG CDHR5 EPS8L2 GATD1 GATD1-DT CEND1 PIDD1 PNPLA2 CRACR2B CD151 AP006621.1 CHID1 TOLLIP TOLLIP-DT
BRSK2 CTSD AC068580.1 ENSG00000250644 ASCL2 CD81 CD81-AS1 TSSC4 KCNQ1OT1 SLC67A1 NAP1L4 CARS1 AC108448.3 FAM86GP ART5 STIM1 STIM1-AS1 AC090587.2 MIR4687 RRM1 TRIM21 ENSG00000291144 FHIP1B CNGA4 SMPD1
TRIM3 RRP8 ILK AC091564.2 TAF10 TPP1 AC091564.6 ZNF214 NLRP14 PPFIBP2 SYT9-AS1 TUB TRIM66 RPL27A DENND2B AKIP1 TMEM41B ZNF143 ZNF143-AS1 WEE1 ENSG00000289518 SWAP70 SBF2-AS1 SBF2 ADM
RNF141 IRAG1-AS1 GALNT18 MICAL2 PARVA TEAD1 BMAL1 ENSG00000290083 BTBD10 AC021269.3 FAR1 COPB1 CYP2R1 RPS13 NUCB2 NCR3LG1 AC124798.2 KCNC1 SERGEF HPS5 GTF2H1 LDHA TSG101 ENSG00000289499 ZDHHC13
E2F8 HTATIP2 FANCF SVIP AC006299.1 KIF18A METTL15 PAX6 ENSG00000281880 ENSG00000285283 RCN1 EIF3M PRRG4 TCP11L1 HIPK3 C11orf91 FBXO3 LINC02722 CAT PDHX APIP RAG1 TRAF6 ENSG00000280331 API5
HSD17B12 ACCS EXT2 CD82 TP53I11 SLC35C1 CRY2 MAPK8IP1 PEX16 ENSG00000289990 CHRM4 ATG13 HARBI1 ZNF408 ARHGAP1 ARFGAP2 PACSIN3 DDB2 MADD SLC39A13 SLC39A13-AS1 PSMC3 CELF1 MTCH2 NUP160
CNOT12 AP000781.1 CLP1 MED19 TMX2 TMX2-CTNND1 SELENOH ENSG00000254732 FAM111B ENSG00000289635 STX3 AP000640.1 MRPL16 VPS37C LRRC10B MIR4488 SYT7 LOC101927495 FADS3 RAB3IL1 FTH1 ENSG00000279491 INCENP AP002793.1 AHNAK
AP001363.2 EEF1G ENSG00000289562 MTA2 B3GAT3 BSCL2 ZBTB3 TMEM179B AP001160.3 TMEM223 MIR6514 NXF1 STX5 STX5-DT SLC3A2 ATL3 RTN3 OTUB1 VEGFB AP001453.1 FKBP2 LOC114841035 PPP1R14B PPP1R14B-AS1 BAD
GPR137 ESRRA PRDX5 TRMT112 RASGRP2 SF1 ENSG00000269038 EHD1 ATG2A PPP2R5B ARL2 ARL2-SNX15 SNX15 SAC3D1 CDCA5 ZFPL1 ZNHIT2 AP003068.3 ENSG00000278952 MRPL49 FAU CAPN1 CAPN1-AS1 CDC42EP2 LOC105369344
SLC25A45 NEAT1 ENSG00000278144 ENSG00000290057 ENSG00000289883 MALAT1 LTBP3 ZNRD2 ENSG00000260233 RELA RELA-DT KAT5 CFL1 MUS81 EFEMP2 FIBP CCDC85B FOSL1 DRAP1 C11orf68 BANF1 EIF1AD GAL3ST3 SF3B2 PACS1
AP006287.2 KLC2 LOC124902694 RAB1B ENSG00000254762 AP001107.3 SLC29A2 PELI3 DPP3 ENSG00000255517 BBS1 ZDHHC24 ACTN3 RBM14 RBM14-RBM4 RBM4B SPTBN2 TOP6BL RCE1 LRFN4 PC ANKRD13D SSH3 AP001885.2 POLD4
AP003419.2 PPP1CA TMEM134 NUDT8 FAM86C2P UNC93B1 MIR6753 CHKA ENSG00000255236 KMT5B C11orf24 LOC105369363 TESMIN TPCN2 LTO1 FADD PPFIA1 ENSG00000289074 CTTN ENSG00000246889 DHCR7 DHCR7-DT FAM86C1P ENSG00000291186 LAMTOR1
CLPB PDE2A PDE2A-AS1 ARAP1 ATG16L2 ENSG00000285693 FCHSD2 ARHGEF17 RELT RAB6A AP002770.1 MRPL48 UCP2 AP003717.4 C2CD3 PPME1 PGM2L1 AP001372.1 AP001085.1 MIR548AL LIPT2 LIPT2-AS1 GDPD5 UVRAG ENSG00000255507
WNT11 THAP12 GVQW3 LRRC32 AP003119.3 ACER3 CAPN5 AQP11 INTS4 NDUFC2 NDUFC2-KCTD14 USP35 KCTD21 PRCP RAB30 RAB30-DT PCF11 DLG2 TMEM126B CREBZF SYTL2 PICALM PRSS23 FZD4 FZD4-DT
MED17 PANX1 FUT4 AMOTL1 ENDOD1 ENSG00000245552 MTMR2 CCDC82 JRKL YAP1 YAP1-DT TMEM123 TMEM123-DT DYNC2H1 AASDHPPT KBTBD3 SLC35F2 RAB39A CUL5 AP003307.1 ACAT1 AP002433.1 POGLUT3 EXPH5 ZC3H12C
FDX1 SIK2 PPP2R1B ALG9 DIXDC1 DLAT PTS LINC02762 TTC12 TTC12-DT RBM7 C11orf71 ENSG00000255663 CADM1 ZPR1 PAFAH1B2 ENSG00000254678 CEP164 AP000892.1 IL10RA KMT2A TMEM25 TTC36-AS1 RN7SL688P CENATAC
ENSG00000255121 RPS25 TRAPPC4 ENSG00000283704 SLC37A4 DPAGT1 C2CD2L HINFP ABCG4 CBL USP2 USP2-AS1 TRIM29 TBCEL UBASH3B HSPA8 AP000926.2 GRAMD1B SCN3B ZNF202 ENSG00000290080 SPA17 SIAE NRGN ROBO3
CCDC15 CCDC15-DT EI24 RPUSD4 SIRAL1 FOXRED1 SRPRA DCPS TIRAP-AS1 ST3GAL4 GSEC ETS1 MIR6090 FLI1 NFRKB APLP2 JAM3 ACAD8 THYN1 KDM5A CCDC77 WNK1 RAD52 ERC1 AC004803.1
FBXL14 DCP1B AC005342.1 ENSG00000151067 ENSG00000256902 FKBP4 ENSG00000256030 ITFG2-AS1 TULP3 TEAD4 TSPAN9 AC005865.2 ENSG00000291189 CRACR2A ENSG00000283138 PARP11 TIGAR CD9 TNFRSF1A VAMP1 NCAPD2 MRPL51 GAPDH ENSG00000255966 IFFO1
NOP2 ING4 AC125494.1 ZNF384 ENSG00000289303 COPS7A AC125494.3 ENSG00000288814 MLF2 PTMS TPI1 LRRC23 ENSG00000111671 RPL13P5 C12orf57 RNU7-1 U47924.2 PEX5 AC018653.1 FOXJ2 FAM86FP AC092745.5 M6PR LOC105369728 ENSG00000291107
GABARAPL1 STYK1 LRP6 BORCS5 LOH12CR2 DUSP16 APOLD1 GPRC5A HEBP1 HTR7P1 AC023790.2 H4C16 EPS8 STRAP DERA RECQL GOLT1B LDHB ENSG00000285854 C2CD5 ENSG00000250166 ETNK1 ETNK1-DT KRAS AC087239.1
ENSG00000289928 RASSF8 RASSF8-AS1 INTS13 FGFR1OP2 TM7SF3 MED21 STK38L BMAL2 PPFIBP1 MRPS35 ENSG00000256377 KLHL42 MANSC4 AC009511.2 PTHLH CCDC91 AC022364.1 FAR2 IPO8 AC012673.1 CAPRIN2 LINC00941 AC010198.1 DDX11
DDX11-AS1 ETFBKMT AMN1 AMN1-AS1 RESF1 ENSG00000255760 BICD1 BICD1-AS1 FGD4 DNM1L PKP2 ALG10 KIF21A GXYLT1 PPHLN1 ZCRB1 PRICKLE1 PUS7L IRAK4 TWF1 NELL2 SCAF11 ENSG00000289046 SLC38A1 SLC38A2
SLC38A4-AS1 AMIGO2 PCED1B RAPGEF3 SLC48A1 TMEM106C ENSG00000279840 CCDC184 ZNF641 AC090115.1 CCNT1 CACNB3 RND1 ARF3 ENSG00000272822 PRKAG1 KMT2D RHEBL1 TUBA1B ENSG00000258017 TUBA1A TUBA1C ENSG00000258101 C1QL4 SPATS2
MCRS1 FMNL3 TMBIM6 NCKAP5L BCDIN3D-AS1 BCDIN3D RACGAP1 SMARCD1 CERS5 LIMA1 LARP4 ATF1 SLC11A2 CSRNP2 POU6F1 DAZAP2 SLC4A8 SLC4A8-AS1 SCN8A NR4A1 KRT18 KRT8 SPRYD3 IGFBP6 CSAD
ZNF740 SLC61A1 ESPL1 AAAS SP1 MAP3K12 TARBP2 AC023509.3 ATF7 ATF7-NPFF CALCOCO1 HOXC13 HOXC9 MIR615 LINC02381 COPZ1 ZNF385A AC079313.2 PPP1R1A ITGA7 BLOC1S1 ENSG00000258311 CD63 CD63-AS1 ORMDL2
SARNP DNAJC14 TMEM198B PYM1 RAB5B ERBB3 PA2G4 RPL41 ZC3H10 ESYT1 AC034102.6 MYL6 MYL6B-AS1 RNF41 NABP2 ANKRD52 CS ENSG00000257303 ENSG00000144785 CNPY2 STAT2 SPRYD4 GLS2 ENSG00000285528 BAZ2A
PTGES3 NEMP1 LRP1 NXPH4 R3HDM2 R3HDM2-DT DDIT3 LOC128125814 MBD6 DCTN2 PIP4K2C DTX3 ARHGEF25 OS9 AGAP2-AS1 CDK4 METTL1 EEF1AKMT3 ENSG00000257921 CTDSP2 ATP23 USP15 MIR6125 MON2 MIRLET7I
LINC01465 MIRLET7IHG AC048341.2 DPY19L2 RXYLT1 SRGAP1 TBK1 AC135279.4 RASSF3 RASSF3-AS1 TBC1D30 GNS ENSG00000288591 LEMD3 LOC124902953 MSRB3 LINC02454 HMGA2 HELB DYRK2 RAP1B ENSG00000289173 SLC35E3 MDM2 CPM
YEATS4 FRS2 CCT2 RAB3IP RAB3IP-DT KCNMB4 FAABTP RAB21 ATXN7L3B AC025257.1 PHLDA1 ENSG00000257839 NAP1L1 OSBPL8 ENSG00000257526 ZDHHC17 CSRP2 AC124784.1 E2F7 PPP1R12A PPP1R12A-AS1 PPFIA2 METTL25 CCDC59 TMTC2
AC091214.1 SLC6A15 RLIG1 AC010201.3 ENSG00000139323 POC1B-GALNT4 ATP2B1 ATP2B1-AS1 BTG1 ENSG00000245904 EEA1 NUDT4 ENSG00000257252 UBE2N SOCS2 SOCS2-AS1 TMCC3 NR2C1 VEZT FGD6 NEDD1 SLC9A7P1 LINC02453 TMPO TMPO-AS1
SLC25A3 APAF1 IKBIP ANKS1B AC078916.1 BLTP3B BLTP3B-DT ANO4 UTP20 CHPT1 GNPTAB WASHC3 NT5DC3 ENSG00000257327 UQCC6 HCFC2 GLT8D2 NFYB TXNRD1 SLC41A2 ALDH1L2 WASHC4 C12orf75 NUAK1 POLR3B
RIC8B ENSG00000257545 TMEM263 TMEM263-DT PWP1 PRDM4 ASCL4 ENSG00000258072 ISCU CORO1C SVOP ENSG00000279630 UNG KCTD10 UBE3B ANKRD13A ENSG00000280426 C12orf76 IFT81 ATP2A2 ENSG00000289311 ARPC3 GPN3 FAM216A VPS29
RAD9B ENSG00000278993 PPTC7 TCTN1 PPP1CC CUX2 PHETA1 LINC02356 SH2B3 ATXN2 ATXN2-AS ALDH2 ERP29 TMEM116 HECTD4 OAS3 DDX54 RITA1 DRC10 TPCN1 SLC8B1 PLBD2 RBM19 TBX3 MED13L
LINC00173 SPRING1 RNFT2 ENSG00000290033 FBXW8 TESC ENSG00000258285 FBXO21 RFC5 VSIG10 PEBP1 TAOK3 PRKAB1 PRKAB1-AS1 CIT BICDL1 RAB35 RAB35-AS1 GCN1 PXN COX6A1 ENSG00000111780 DYNLL1 NRAV RNF10
LOC128071547 CABP1 CABP1-DT MLEC ACADS SPPL3 ENSG00000286493 P2RX4 CAMKK2 RNF34 KDM2B ORAI1 ENSG00000286586 TMEM120B AC084018.1 AC084018.2 PSMD9 ENSG00000256950 AC069503.4 LINC02985 MLXIP B3GNT4 DIABLO CLIP1 ZCCHC8
AC127002.2 RSRC2 KNTC1 DENR OGFOD2 ABCB9 ENSG00000256028 ARL6IP4 PITPNM2 CDK2AP1 KMT5A RILPL2 RILPL1 TCTN2 CCDC92 ZNF664 ENSG00000274874 SCARB1 UBC MIR5188 DHX37 AACS SLC15A4 STX2 RAN
SFSWAP ULK1 ENSG00000279283 EP400 NOC4L DDX51 AC138466.1 LINC02361 FBRSL1 PXMP2 POLE ENSG00000256632 PGAM5 ANKLE2 GOLGA3 ZNF84 ZNF84-DT ZNF140 ZNF891 ZNF10 ENSG00000256825 ENSG00000238132 MPHOSPH8 ZMYM5 AL355001.2
ZMYM2 ENSG00000289235 IL17D AL161772.1 LATS2 SAP18 LOC124900339 MIPEPP3 LOC101928764 ZDHHC20 MICU2 FGF9 ENSG00000289860 ENSG00000234685 ENSG00000262619 SACS TNFRSF19 MIPEP PCOTH SPATA13 PARP4 ATP12A CPAP SHISA2 RNF6
AL138966.2 WASF3 USP12 ENSG00000230641 RASL11A MTIF3 ENSG00000289827 LNX2 ENSG00000186184 POMP ENSG00000289569 KATNAL1 USPL1 HMGB1 B3GLCT FRY AL138708.1 ENSG00000237637 BRCA2 ZAR1L DCLK1 SPART-AS1 SPART CCNA1 ALG5
EXOSC8 SUPT20H UFM1 LINC00571 FREM2 PROSER1 NHLRC3 MRPS31 SLC25A15 WBP4 RGCC DGKH AKAP11 CCDC122 LACC1 NUFIP1 GPALPP1 TPT1 ENSG00000170919 SLC25A30 ENSG00000251015 ZC3H13 CPB2-AS1 LCP1 LRRC63
RUBCNL ESD MED4 RB1 RB1-DT RCBTB2 AL157813.1 ENSG00000289900 FNDC3A AL161421.1 CAB39L SETDB2 KPNA3 AL136301.1 SPRYD7 TRIM13 MIR3613 RNASEH2B ENSG00000233672 INTS6 INTS6-AS1 WDFY2 DHRS12 ENSG00000231856 ATP7B
ALG11 NEK5 LOC101929657 MRPS31P5 VPS36 ENSG00000290856 ENSG00000250299 ENSG00000273784 SUGT1 SUGT1-DT ENSG00000274316 DIAPH3 TDRD3 BORA MZT1 DIS3 PIBF1 KLF5 KLF12 COMMD6 LMO7 LMO7-AS1 KCTD12 AC000403.1 CLN5
ENSG00000283208 FBXL3 MYCBP2-AS1 MYCBP2 LOC127898562 SPRY2 MIR17HG TGDS GPR180 ABCC4 DNAJC3 DNAJC3-DT UGGT2 HS6ST3 RAP2A AL442067.3 STK24 ENSG00000224418 ENSG00000260992 TM9SF2 ENSG00000280734 CLYBL ZIC5 GGACT TMTC4
ENSG00000289594 TEX30 ERCC5 EFNB2 ARGLU1 ENSG00000272274 IRS2 CARS2 ING1 ANKRD10 AL442128.2 TUBGCP3 AL139384.2 ATP11A ENSG00000274922 PCID2 CUL4A DCUN1D2 SLC9D1 TFDP1 TMEM255B RASA3 CDC16 UPF3A CHAMP1
PARP2 AL355075.4 RPPH1 TEP1 PIP4P1 PNP ANG RNASE4 ENSG00000259171 NDRG2 ARHGEF40 ZNF219 SUPT16H LOC107984643 CHD8 TOX4 RAB2B DAD1 LRP10 CDH24 LOC105370705 RNF212B HOMEZ BCL2L2 BCL2L2-PABPN1
AP1G2 DHRS4 DHRS4-AS1 DHRS4L1 CARMIL3 NRL PCK2 DCAF11 PSME1 EMC9 RNF31 PSME2 ENSG00000259529 IRF9 IPO4 AL136295.17 TM9SF1 ENSG00000288820 CHMP4A ENSG00000254692 MDP1 ENSG00000260669 TINF2 ENSG00000289979 RABGGTA
AL096870.6 AL096870.8 DHRS1 NOP9 NFATC4 KHNYN CBLN3 SDR39U1 ENSG00000258744 PRKD1 ENSG00000287142 G2E3 SCFD1 COCH AP4S1 STRN3 HEATR5A HEATR5A-DT DTD2 ENSG00000203546 ARHGAP5 ENSG00000258655 RNU6-7 AL161665.2 NPAS3
EGLN3 SPTSSA SNX6 RPL23AP8 CFL2 BAZ1A BAZ1A-AS1 SRP54 ENSG00000258704 ENSG00000151327 PPP2R3C PRORP ENSG00000258790 NFKBIA INSM2 BRMS1L AL162311.3 NKX2-8 PAX9 SEC23A SEC23A-AS1 FBXO33 LOC105370460 DORIP1 ENSG00000258633
KLHL28 TOGARAM1 PRPF39 PRPF39-DT FKBP3 VCPKMT SOS2 CDKL1 AL359397.1 NIN AL133485.3 PYGL FRMD6 ENSG00000258537 GNG2 ERO1A STYX GNPNAT1 GNPNAT1-DT FERMT2 AL352979.4 AL365295.1 GMFB CGRRF1 GCH1
MAPK1IP1L LGALS3 DLGAP5 FBXO34 FBXO34-AS1 KTN1 KTN1-AS1 NAA30 ARMH4 ACTR10 CCDC175 SIX1 TRMT5 SLC38A6 PRKCH HIF1A ENSG00000258777 HIF1A-AS3 WDR89 LOC105370532 SYNE2 ESR2 AL161756.1 MTHFD1 ENSG00000234911
ZBTB25 ZBTB1 HSPA2 HSPA2-AS1 SPTB ENSG00000288779 CHURC1-FNTB CHURC1 FNTB MAX GPHN PALS1 ATP6V1D EIF2S1 ARG2 ZFP36L1 ENSG00000289626 ACTN1 ACTN1-DT SRSF5 PCNX1 AC004825.2 SIPA1L1 DPF3 DCAF4
ZFYVE1 PSEN1 PAPLN RIOX1 PNMA1 PTGR2 ENSG00000258653 COQ6 FAM161B BBOF1 ENTPD5 ALDH6A1 LIN52 NPC2 ISCA2 LTBP2 EIF2B2 ACYP1 ZC2HC1C TMED10 AL691403.2 AF111167.1 ENSG00000289340 ENSG00000259687 TTLL5
ERG28 GPATCH2L AC016526.4 ANGEL1 IRF2BPL AC007686.3 CIPC ENSG00000259164 TMEM63C POMT2 GSTZ1 GTF2A1 GTF2A1-AS1 PTPN21 ZC3H14 FOXN3 FOXN3-AS1 TDP1 NRDE2 ENSG00000275198 CALM1 ENSG00000287663 TTC7B LINC02321 RPS6KA5
PPP4R3A ENSG00000279286 TC2N FBLN5 ATXN3 LGMN GOLGA5 UBR7 GON7 AL132642.1 OTUB2 DICER1 DICER1-AS1 SYNE3 SYNE3-AS1 GLRX5 SNHG10 C14orf132 AK7 VRK1 CCNK SETD3 CCDC85C AL160313.1 CYP46A1
EVL DEGS2 YY1 ENSG00000258982 SLC25A29 WARS1 WDR25 BEGAIN MIR770 ENSG00000289049 PPP2R5C ENSG00000259088 AL118558.3 ENSG00000289482 DYNC1H1 HSP90AA1 WDR20 MOK CDC42BPB ENSG00000289207 EIF5 ENSG00000291313 BAG5 COA8 ENSG00000256500
KLC1 AL049840.4 ZFYVE21 XRCC3 ATP5MJ KIF26A ENSG00000258748 MIR4710 SIVA1 ZBTB42 ENSG00000279140 CEP170B AHNAK2 CLBA1 CDCA4 LOC124903398 BTBD6 BRF1 PACS2 TEX22 CRIP2 TEDC1 NIPA1 CYFIP1 TUBGCP5
UBE3A OCA2 TJP1 AC022613.2 LINC02249 MTMR10 ENSG00000259720 LINC02352 KLF13 OTUD7A KATNBL1 SLC12A6 LPCAT4 AQR SPRED1 GPR176 GPR176-DT EIF2AK4 SRP14 SRP14-DT INAFM2 DISP2 ENSG00000289148 KNSTRN CHST14
RAD51 RAD51-AS1 RMDN3 DNAJC17 ZFYVE19 RHOV ENSG00000274798 ENSG00000251161 DLL4 CHAC1 INO80 EXD1 CHP1 OIP5-AS1 RTF1 ITPKA TYRO3 MGA MAPKBP1 JMJD7-PLA2G4B JMJD7 AC020659.2 TMEM87A GANC HAUS2
LRRC57 ENSG00000285942 STARD9 CCNDBP1 AC068724.1 LOC124903478 TP53BP1 MAP1A PDIA3 CATSPER2P1 SERF2 WDR76 FRMD5 GOLM2 ENSG00000289277 CTDSPL2 ENSG00000259595 SORD AC051619.6 SLC28A2-AS1 AC051619.11 AFG2B SLC30A4 ENSG00000179362 SQOR
SEMA6D DUT DUT-AS1 SECISBP2L DTWD1 FAM227B USP8 DMXL2 SCG3 TMOD3 MAPK6 MAPK6-DT GNB5 ENSG00000259577 MYO5A CCPG1 PIERCE2 NEDD4 LINC03065 ALDH1A2 ADAM10 ENSG00000286897 MINDY2 MINDY2-DT MYO1E
FAM81A GTF2A2 BNIP2 ENSG00000259238 ANXA2 ICE2 RORA-AS1 RORA AC009560.1 VPS13C ENSG00000259251 LACTB RPS27L RAB8B APH1B USP3 SNX22 CSNK1G1 TRIP4 PIF1 SPG21 MTFMT CLPX PARP16 DPP8
HACD3 SLC24A1 INTS14 DENND4A RAB11A DIS3L DIS3L-AS1 TIPIN MAP2K1 ZWILCH RPL4 SMAD3 ENSG00000259347 AAGAB IQCH MAP2K5 MAP2K5-DT SKOR1 PIAS1 CLN6 ENSG00000260007 FEM1B ENSG00000260657 EWSAT1 GLCE
PAQR5 PAQR5-DT KIF23 KIF23-AS1 ENSG00000245750 ENSG00000259215 UACA THAP10 LRRC49 MYO9A SENP8 PKM CELF6 ENSG00000273025 ARIH1 ENSG00000261423 ADPGK ADPGK-AS1 NEO1 CD276 LOXL1 LOXL1-AS1 STOML1 AC100835.1 EDC3
CSK ULK3 SCAMP2 FAM219B COX5A RPP25 COMMD4 NEIL1 ENSG00000275645 MIR631 MAN2C1 ENSG00000260274 SIN3A AC105137.2 PTPN9 SNUPN IMP3 AC105020.6 SNX33 CSPG4 ENSG00000246877 LOC101929408 UBE2Q2 FBXO22 SCAPER
RCN2 TSPAN3 PEAK1 LINGO1 ENSG00000260776 ENSG00000290665 CIB2 SKIC8 AC090607.5 IREB2 HYKK CHRNA5 CHRNB4 ENSG00000261303 MORF4L1 CTSH MTHFS AC015871.7 ST20-MTHFS ENSG00000288604 ZFAND6 ARNT2 ARNT2-DT CEMIP MESD
TLNRD1 LOC128071545 CFAP161 STARD5 LOC105370921 EFL1 SAXO2 RPS17 ENSG00000278013 ENSG00000284803 CPEB1 CPEB1-AS1 AP3B2 C15orf40 ENSG00000288850 BTBD1 MIR4515 HDGFL3 UBE2Q2P1 LINC00933 ZSCAN2 ENSG00000176700 ENSG00000291159 SEC11A ZNF592
PDE8A DET1 ENSG00000173867 ISG20 HAPLN3 MFGE8 ABHD2 AC013565.3 POLG POLG-DT LOC105371031 KIF7 WDR93 PEX11A MESP1 ARPIN ARPIN-AP3S2 IDH2 ENSG00000259685 SEMA4B GDPGP1 CIB1 ENSG00000284626 TTLL13 ENSG00000261147
ENSG00000214433 IQGAP1 CRTC3 FURIN MAN2A2 UNC45A HDDC3 RCCD1 ENSG00000258384 PRC1 AC106028.2 AC106028.4 ENSG00000272888 ENSG00000289200 CHD2 MIR3175 ARRDC4 ENSG00000259424 SYNM ENSG00000259475 TTC23 LRRC28 MEF2A LYSMD4 ALDH1A3
CHSY1 SELENOS SNRPA1 SNRPA1-DT TM2D3 ENSG00000289028 TARS3 POLR3K SNRNP25 RHBDF1 HBQ1 LUC7L FAM234A ARHGDIG AXIN1 MRPL28 PGAP6 DECR2 RAB11FIP3 CAPN15 ENSG00000277142 ENSG00000282907 RAB40C METTL26 MCRIP2
WDR90 ENSG00000228201 RHOT2 RHBDL1 JMJD8 ANTKMT HAGHL CCDC78 LMF1 C1QTNF8 UBE2I AC120498.9 BAIAP3 TSR3 GNPTG UNKL-AS1 UNKL UQCC4 TELO2 JPT2 MAPK8IP3 NME3 MRPS34 EME2 NUBP2
